ATE2F2 binding targets
Arabidopsis thaliana, Plant Cistrome DAP-seq (O'Malley et al. 2016)

Family: E2FDP
Product: winged-helix DNA-binding transcription factor family protein
GEO sample: GSM1925285
Assay: DAP-seq on native, methylated leaf genomic DNA
Peaks: 45
Target rule: peak summit from 1,000 bp upstream to 200 bp downstream of the gene start

Genes with a peak near their start (22):
AT1G77890, MBF1C, AT4G20325, AT5G24190, AT3G41761, AT3G41762, AT1G75160, AT3G50550, AT3G12290, MCM4, AT3G62140, RBR1, MSH7, AT4G31010, EMB175, AT1G75150, RLP33, F2KP, CYCA3;2, AT1G07119, AT2G01023, CTF7
